Khan-Khan-Katsanis Syndrome
Homo sapiens, Rat Genome Database disease ontology annotations

Identifier: DOID:9000330
Synonyms: 3KS; 3K syndrome; Kahn-Kahn-Katsanis Syndrome; NCAPG2-RELATED CONDITION
Parent terms: is a syndrome; is a Neurodevelopmental Disorders
Evidence codes: IAGP association of genotype and phenotype

Genes annotated directly (1):
- NCAPG2 (non-SMC condensin II complex subunit G2): IAGP from ClinVar; IAGP from OMIM; IAGP from ClinVar PMID:25741868; 1 more
